Congenital muscular dystrophy with integrin alpha-7 deficiency ORPHA:34520
Homo sapiens, Enrichr library Orphanet Augmented 2021

Set type: genes associated with a disease
Resource: http://www.orphadata.org/

Genes (101):
ACTN2 ADCY5 ADGRA2 ADORA1 AGT ANGPTL2 ANK2 ARHGEF17 ARHGEF25 ATP1A2 BOC CACNA2D1 CDO1 CHRD CHRDL1 CLIP3 CNTFR COL4A2 COL6A1 CORO2B CPE CRYAB CSPG4 CTIF CXCL12
DAAM2 DES DMPK DOK5 DPYSL3 EXTL1 FABP3 FBXL7 FGFR1 FIBIN FLNC FNDC4 FNDC5 FRZB FZD7 GPC1 GPRC5B HSPA12A HSPB2 HSPB6 HSPB7 IGDCC4 IGFBP5 ISLR ITGA7
KCNJ8 LGI4 LMOD1 LRP1 LRP4 MEGF8 MFAP4 MFGE8 MRAS MRGPRF MTSS2 MXRA8 NACAD NES NFATC4 NLGN2 NRXN2 OBSL1 PCDH18 PCDHB15 PCDHGC3 PDGFRB PDZRN3 PHLDB1 PKDCC
PLP1 PLPP7 PLPPR4 PPP1R1A PTH1R PTN RASL12 RCAN2 SEMA6C SHC2 SLC26A10P SLC4A3 SMIM10L2B SMO SORBS1 SPEG TCEAL7 THBS2 THBS4 THY1 TLN2 TMEM47 TRO ZBTB47 ZCCHC24
ZNF423
